# UCUGUCU

Organism: Mus musculus
Source: miEAA, miRBase Seed family mature

microRNAs (1):
mmu-miR-6950-3p
